Disease: glycogen storage disease VI
Species: Drosophila melanogaster
Database: Alliance of Genome Resources disease annotations
Description: A glycogen storage disease characterized by enlargement of the liver, moderately low blood sugar, elevated levels of acetone and other ketone bodies in the blood and moderate growth retardation.
Identifier: DOID:2754
Synonyms: glycogenosis 6; Glycogenosis Type VI; glycogenosis VI; Glycogen storage disease 6; glycogen storage disease type VI; GSD6
Parent terms: is a autosomal recessive disease; is a glycogen storage disease; is a liver disease
Evidence codes: IEA electronic annotation

Associated genes (1):
- Glyp (Glycogen phosphorylase): implicated via orthology, IEA based on PYGL (Hsa), Pygl (Mmu), Pygl (Rno)
